Organism: Homo sapiens
Source: Harmonizome dataset CTD Gene-Chemical Interactions
Set type: chemical
Association: gene-chemical associations by manual literature curation
Measurement: association by literature curation

Genes (14):
MAPK3, SLC22A5, BCHE, KNG1, HRH1, CXCL8, SLC22A2, KCNH2, MAPK1, SLC6A3, NGF, F3, SLC6A4, NTF3

Gene list: Pyrilamine
Link: http://ctdbase.org/detail.go?type=chem&acc=D011738
